# Derlin-1 retrotranslocation complex

Organism: Sus scrofa
Source: Gene Ontology annotations
Aspect: cellular component
Evidence codes: IBA biological aspect of ancestor; IEA electronic annotation

A protein complex that functions in the retrotranslocation step of ERAD (ER-associated protein degradation), and includes at its core Derlin-1 oligomers forming a retrotranslocation channel.

Genes annotated directly (2):
- RNF139 (ring finger protein 139): part of, IBA; IEA
- SELENOS (selenoprotein S): part of, IBA; IEA

Genes annotated directly: part of, IEA (5):
- AMFR (autocrine motility factor receptor)
- HM13 (histocompatibility minor 13)
- SEL1L (SEL1L adaptor subunit of ERAD E3 ubiquitin ligase)
- SYVN1 (synoviolin 1)
- VCP (valosin containing protein)

Identifier: GO:0036513
Synonyms: Derlin-1 complex; Derlin-1 protein dislocation complex; Derlin-1 retro-translocation complex; Derlin-1 retrotranslocon; ERAD protein dislocation complex
Parent terms: is a membrane protein complex; is a endoplasmic reticulum protein-containing complex; part of endoplasmic reticulum membrane
